# Kinome_288

Organism: Homo sapiens
Source: DSigDB
Evidence: kinase inhibitor profiling, Roche panel

Targets (4):
- GSK3B (glycogen synthase kinase 3 beta): Ki 7.94328 nM
- CLK4 (CDC like kinase 4): Ki 6.30957 nM
- CDC7 (cell division cycle 7): Ki 2.51189 nM
- ROCK2 (Rho associated coiled-coil containing protein kinase 2): Ki 12.5893 nM
